Organism: Homo sapiens
Source: Gene Ontology annotations
Aspect: molecular function
Evidence codes: EXP inferred from experiment; IBA biological aspect of ancestor; IDA direct assay; IEA electronic annotation; TAS traceable author statement

Genes annotated directly (5):
- LTC4S: enables, EXP PMID:23409838; EXP PMID:27365393; EXP PMID:27791009; EXP PMID:7937884; 5 more
- MGST3 (microsomal glutathione S-transferase 3): enables, IDA PMID:9278457; IEA
- MGST2 (microsomal glutathione S-transferase 2): enables, EXP PMID:11322876; IDA PMID:23409838; EXP PMID:26656251; IDA PMID:8703034; 3 more
- GSTM4 (glutathione S-transferase mu 4): enables, IDA PMID:27791009; IEA
- ALOX5AP (arachidonate 5-lipoxygenase activating protein): enables, IBA

GO term: leukotriene-C4 synthase activity
Catalysis of the reaction: leukotriene C(4) = glutathione + leukotriene A(4).
Identifier: GO:0004464
Parent terms: is a carbon-sulfur lyase activity
